# DG(22:0/0:0/20:4n6)

Organism: Homo sapiens
Source: Harmonizome dataset HMDB Metabolites of Enzymes
Set type: metabolite
Association: protein-metabolite associations by manual literature curation
Measurement: association by literature curation

Genes (108):
AGK, AKAP13, ARAF, ARHGAP29, ARHGAP45, ARHGEF2, ARHGEF28, AWAT1, AWAT2, BRAF, CDC42BPA, CDC42BPB, CDC42BPG, CDIPT, CDS1, CDS2, CEL, CHPT1, CIT, DAGLA, DAGLB, DEF8, DGAT1, DGAT2, DGAT2L6,
DGKA, DGKB, DGKD, DGKE, DGKG, DGKH, DGKI, DGKK, DGKQ, GAL3ST1, GMIP, KSR1, KSR2, LIPC, LIPE, LIPF, LIPG, LPL, MOGAT1, MOGAT2, MOGAT3, MYO9B, PCYT1A, PGS1, PITPNM1,
PLCB1, PLCB2, PLCB3, PLCB4, PLCD1, PLCD3, PLCD4, PLCE1, PLCG1, PLCG2, PLCH1, PLCH2, PLCZ1, PLEKHM1, PLEKHM3, PLPP1, PLPP2, PLPP3, PNLIP, PNLIPRP1, PNLIPRP2, PNLIPRP3, PNPLA2, PNPLA3, PNPLA4,
PRKCA, PRKCB, PRKCD, PRKCE, PRKCG, PRKCH, PRKCI, PRKCQ, PRKCZ, PRKD1, PRKD2, PRKD3, RAF1, RAPGEF2, RASGRP1, RASGRP2, RASGRP4, RASSF1, ROCK1, ROCK2, SGMS1, SGMS2, SLC27A1, STAC3, TNS2,
TRPC3, TRPC6, TRPC7, UNC13A, UNC13B, UNC13C, VAV2, VAV3

Link: http://www.hmdb.ca/metabolites/HMDB56101
